Disease: infantile histiocytoid cardiomyopathy
Species: Homo sapiens
Database: Rat Genome Database disease ontology annotations
Description: An intrinsic cardiomyopathy characterized by the presence of characteristic pale granular foamy histiocyte-like cells within the myocardium and has material basis in a mutation in the gene encoding mitochondrial cytochrome b.
Identifier: DOID:0080198
Synonyms: foamy myocardial transformation of infancy; focal lipid cardiomyopathy; histiocytoid cardiomyopathy; infantile xanthomatous cardiomyopathy; oncocytic cardiomyopathy
Parent terms: is a monogenic disease; is a intrinsic cardiomyopathy
Evidence codes: IAGP association of genotype and phenotype

Genes annotated directly (4):
- NDUFB11 (NADH:ubiquinone oxidoreductase subunit B11): IAGP from ClinVar PMID:25741868
- MT-CYB (mitochondrially encoded cytochrome b): IAGP from ClinVar PMID:10960495
- FAM135A (family with sequence similarity 135 member A): IAGP from ClinVar
- MT-TL1 (mitochondrially encoded tRNA leucine 1 (UUA/G)): IAGP from ClinVar PMID:10799437
